GO term: translation
Species: Candida parapsilosis CDC317
Database: Gene Ontology annotations
Description: The cellular metabolic process in which a protein is formed, using the sequence of a mature mRNA or circRNA molecule to specify the sequence of amino acids in a polypeptide chain. Translation is mediated by the ribosome, and begins with the formation of a ternary complex between aminoacylated initiator methionine tRNA, GTP, and initiation factor 2, which subsequently associates with the small subunit of the ribosome and an mRNA or circRNA. Translation ends with the release of a polypeptide chain from the ribosome.
Identifier: GO:0006412
Synonyms: protein translation
Parent terms: is a macromolecule biosynthetic process; is a protein metabolic process; part of protein biosynthetic process
Child terms with annotated genes: cytoplasmic translation (109); translational initiation (17); translational elongation (123); translational termination (4); tRNA aminoacylation for protein translation (31); mitochondrial translation (30)
Aspect: biological process
Evidence codes: IEA electronic annotation

Genes annotated directly: acts upstream of or within, IEA (118):
MNP1, RPS9B, RPL18, RPL42, RPS7A, MRPL33, CPAR2_403460, CPAR2_300290, RPL13, RPS20, CPAR2_807770, UBI3, CPAR2_402390, RPS21B, CPAR2_802920, CPAR2_103780, YST1, RPL23A, CPAR2_108950, RPL37B, RPL17B, RPS26A, RPL27A, RPL43A, CPAR2_501680,
RPS4A, GCD2, RPL20B, CPAR2_702190, MRP17, MRPL8, RPS21, RPS3, RPS27A, RPL3, RPS30, CPAR2_105170, CPAR2_602170, GLN4, MRPL19, IMG2, RPS22A, MRPL10, CPAR2_502390, CPAR2_501830, CPAR2_800110, CPAR2_204190, RPL29, RPS28B, CPAR2_304170,
RPL28, GUS1, RPL5, MRPL6, RPS17B, MRPL4, RPL12, RPS14B, CPAR2_702010, RPL35, CPAR2_404470, RPS24, RPL16A, RPS13, CPAR2_500930, CPAR2_803420, CPAR2_210770, CPAR2_205880, RPS23A, CPAR2_804350, RPL40B, CPAR2_208930, RPS18, RPS1, CPAR2_406640,
RPS19A, CPAR2_503450, CPAR2_212840, CPAR2_209450, RPS16A, CPAR2_105600, CPAR2_109350, MRP2, CPAR2_803720, CPAR2_601250, RPL38, CPAR2_103580, MRPS9, CPAR2_302710, RPL10A, RPL39, RPL19A, RPL10, RPL9B, MRP7, CPAR2_202390, RPS12, CPAR2_100260, YML6, RPS8A,
RPL11, RPL25, RPS6A, RPL2, RPL21A, RSM22, RPL4B, MRP20, CPAR2_106320, RPS5, RPL6, RPS15, CPAR2_209410, RPS42, RPS27, RPL14, RPL32, RPL15A

Further genes annotated to more specific terms (179):
ACO2, CAM1, CAM1-1, CDC60, CEF3, CPAR2_101000, CPAR2_101280, CPAR2_104740, CPAR2_107220, CPAR2_107730, CPAR2_108650, CPAR2_109290, CPAR2_201820, CPAR2_203600, CPAR2_207190, CPAR2_207550, CPAR2_401170, CPAR2_502370, CPAR2_601990, CPAR2_603160, CPAR2_603540, CPAR2_703820, CPAR2_703840, CPAR2_801870, CPAR2_801890,
CPAR2_802020, CPAR2_802340, CPAR2_802990, CPAR2_803080, DED1, DED81, DPS1-1, EIF4E, ERF1, GCD1, GCD6, GCD7, GCN3, GRS1, ILS1, KRS1, MES1, MSF1, MSK1, MSM1, MST1, MSW1, NAM2, RPP2A, RPP2B,
SES1, SUI1, SUI3, SUP35, tA(AGC)1, tA(AGC)2, tA(AGC)3, tA(UGC)1, tA(UGC)2, tA(UGC)3mt, tC(GCA)1, tC(GCA)2mt, tD(GUC)1, tD(GUC)2, tD(GUC)3, tD(GUC)4, tD(GUC)5, tD(GUC)6mt, tE(CUC)1, tE(UUC)1, tE(UUC)2, tE(UUC)3, tE(UUC)4, tE(UUC)5mt, TEF1,
TEF2, tF(GAA)1, tF(GAA)2, tF(GAA)3, tF(GAA)4mt, tG(GCC)1, tG(GCC)2, tG(GCC)3, tG(GCC)4, tG(UCC)1, tG(UCC)2, tG(UCC)3mt, tH(GUG)1, tH(GUG)2, tH(GUG)3mt, THS1, tI(AAU)1, tI(AAU)2, tI(AAU)3, tI(AAU)4, tI(GAU)1mt, tI(UAU)1, TIF, TIF11, TIF5,
tK(CUU)1, tK(CUU)2, tK(CUU)3, tK(UUU)1, tK(UUU)2, tK(UUU)3, tK(UUU)4mt, tL(AAG)1, tL(CAA)1, tL(CAA)2, tL(CAA)3, tL(UAA)1, tL(UAA)2, tL(UAA)3mt, tL(UAG)1mt, tM(CAU)1, tM(CAU)2, tM(CAU)3, tM(CAU)4, tM(CAU)5mt, tM(CAU)6mt, tN(GUU)1, tN(GUU)2, tN(GUU)3, tN(GUU)4mt,
tP(AGG)1, tP(UGG)1, tP(UGG)2, tP(UGG)3, tP(UGG)4mt, tQ(CUG)1, tQ(UUG)1, tQ(UUG)2, tQ(UUG)3, tQ(UUG)4mt, tR(ACG)1, tR(ACG)2, tR(ACG)3mt, tR(CCG)1, tR(CCU)1, tR(UCU)1, tR(UCU)2, tR(UCU)3, tR(UCU)4mt, tS(AGA)1, tS(AGA)2, tS(CAG)1, tS(CGA)1, tS(GCU)1, tS(GCU)2mt,
tS(UGA)1, tS(UGA)2, tS(UGA)3mt, tT(AGU)1, tT(AGU)2, tT(AGU)3, tT(AGU)4, tT(CGU)1, tT(UGU)1, tT(UGU)2, tT(UGU)3mt, TUF1, tV(AAC)1, tV(AAC)2, tV(AAC)3, tV(AAC)4, tV(CAC)1, tV(UAC)1, tV(UAC)2mt, tW(CCA)1, tW(CCA)2, tW(UCA)1mt, tY(GUA)1, tY(GUA)2, tY(GUA)3,
tY(GUA)4mt, TYS1, VAS1, WRS1
